6,7-dihydropteridine reductase activity
Caenorhabditis elegans, Gene Ontology annotations

Catalysis of the reaction: NAD(P)+ + 5,6,7,8-tetrahydropteridine = NAD(P)H + H+ + 6,7-dihydropteridine.

Identifier: GO:0004155
Synonyms: dihydropteridine reductase activity
Parent terms: is a oxidoreductase activity, acting on the CH-NH group of donors, NAD or NADP as acceptor
Aspect: molecular function
Evidence codes: IBA biological aspect of ancestor; IEA electronic annotation

Genes annotated directly (1):
- qdpr-1 (Dihydropteridine reductase): enables, IEA; IBA
